Cell type: Endometrial stromal cell, Uterus, Cervical cancer
Species: Homo sapiens
Database: CellMarker 2.0
Papers: Single-cell transcriptomics reveals the landscape of intra-tumoral heterogeneity and transcriptional activities of ECs in CC. Molecular therapy. Nucleic acids 2021 (PMID 33996252)
Tissue: Uterus
Condition: Cervical cancer

Marker genes (3):
- PLN (phospholamban): experiment (PMID 33996252)
- RGS5 (regulator of G protein signaling 5): experiment (PMID 33996252)
- SUSD2 (sushi domain containing 2): experiment (PMID 33996252)
